Disease: psoriasis
Species: Homo sapiens
Database: Rat Genome Database disease ontology annotations
Description: A skin disease that is characterized by patches of thick red skin and silvery scales.
Identifier: DOID:8893
Synonyms: palmoplantaris pustulosis; PALMOPLANTAR PUSTULOSIS; Psoriases; pustular psoriasis 2; pustular psoriasis of palms and soles; pustulosis of palms and soles
Parent terms: is a autoimmune disease of skin and connective tissue; is a primary immunodeficiency disease; is a Papulosquamous Skin Diseases
Child terms with annotated genes: pustular psoriasis 14 (1); psoriasis 2 (1); psoriasis 7 (1); psoriasis 15 (1); psoriasis 1 (1); psoriasis 13 (1); pustulosis of palm and sole (2); plaque psoriasis (3); psoriatic arthritis (27); parapsoriasis (2)
Evidence codes: EXP inferred from experiment; IAGP association of genotype and phenotype; IDA direct assay; IEA electronic annotation; IEP expression pattern; IMP mutant phenotype; ISO sequence orthology; ISS sequence or structural similarity; TAS traceable author statement

Genes annotated directly (127):
- CAST (calpastatin): IDA PMID:15654835
- CCL20 (C-C motif chemokine ligand 20): IEP PMID:10843722; ISO PMID:22895364 | treatment, IEP PMID:16081850
- IL17RA (interleukin 17 receptor A): IAGP from ClinVar
- PPARG (peroxisome proliferator activated receptor gamma): EXP from CTD PMID:10815854
- CSMD1 (CUB and Sushi multiple domains 1): EXP from CTD PMID:20953187
- GBA1 (glucosylceramidase beta 1): IEP PMID:15610510
- IL17A (interleukin 17A): IEP PMID:23359500; ISO PMID:21172868; ISO PMID:23359500 | treatment, IMP PMID:20926833; ISO PMID:24286371
- TYK2 (tyrosine kinase 2): EXP from CTD PMID:20953190
- HLA-DQB1 (major histocompatibility complex, class II, DQ beta 1): susceptibility, IAGP PMID:15009387
- DUSP1 (dual specificity phosphatase 1): IEP PMID:22924482
- PCNA (proliferating cell nuclear antigen): EXP from CTD PMID:10384915
- ALOX12 (arachidonate 12-lipoxygenase, 12S type): IEP PMID:8304420
- IL23A (interleukin 23 subunit alpha): EXP from CTD PMID:19169254
- LCE3D (late cornified envelope 3D): EXP from CTD PMID:20953190
- CFI (complement factor I): severity, IEP PMID:2973157
- ZC3H12C (zinc finger CCCH-type containing 12C): EXP from CTD PMID:23143594
- IL10 (interleukin 10): onset, IAGP PMID:11298547
- AP1S3 (adaptor related protein complex 1 subunit sigma 3): EXP from CTD
- IL12B (interleukin 12B): EXP from CTD PMID:19169254
- IL13RA1 (interleukin 13 receptor subunit alpha 1): IEP PMID:14527737
- CLU (clusterin): IEP PMID:23522962
- IL18 (interleukin 18): IEP PMID:17611614 | treatment, IEP PMID:22291810
- NFKBIA (NFKB inhibitor alpha): EXP from CTD PMID:20953190
- CX3CR1 (C-X3-C motif chemokine receptor 1): IAGP PMID:17002687
- FBXL19 (F-box and leucine rich repeat protein 19): EXP from CTD PMID:20953189
- IKBKB (inhibitor of nuclear factor kappa B kinase subunit beta): ISO PMID:16397523
- IL13 (interleukin 13): EXP from CTD PMID:19169254 | susceptibility, IAGP PMID:23617596
- CRY2 (cryptochrome circadian regulator 2): EXP from CTD PMID:41242269
- IL32 (interleukin 32): IEP PMID:28301691
- HIF1A (hypoxia inducible factor 1 subunit alpha): IEP PMID:17495954; IEP PMID:23517877
- CFB (complement factor B): IAGP PMID:6559061
- IL3 (interleukin 3): IEP PMID:19889595
- IFNLR1 (interferon lambda receptor 1): EXP from CTD PMID:20953190
- CTLA4 (cytotoxic T-lymphocyte associated protein 4): treatment, IMP PMID:10974034
- CD40 (CD40 molecule): susceptibility, IAGP PMID:21645569
- NOS2 (nitric oxide synthase 2): EXP from CTD PMID:20953189
- ANXA1 (annexin A1): IEP PMID:8919037
- TRAF3IP2 (TRAF3 interacting protein 2): EXP from CTD PMID:20953186
- CCR5 (C-C motif chemokine receptor 5): IEP PMID:23954573
- VNN2 (vanin 2): EXP from CTD PMID:19322213
- VNN3P (vanin 3, pseudogene): EXP from CTD PMID:19322213
- APOE (apolipoprotein E): EXP from CTD PMID:16433808 | susceptibility, IAGP PMID:16433808; IAGP PMID:19499236
- CP (ceruloplasmin): EXP from CTD PMID:12559600
- S100A7 (S100 calcium binding protein A7): EXP from CTD PMID:18194266
- RNF114 (ring finger protein 114): EXP from CTD PMID:20953190
- AREG (amphiregulin): TAS PMID:15955087
- SERPINB8 (serpin family B member 8): EXP from CTD PMID:20953187
- PTPN22 (protein tyrosine phosphatase non-receptor type 22): onset, IAGP PMID:18341666 | susceptibility, IAGP PMID:18923449
- VEGFA (vascular endothelial growth factor A): EXP from CTD PMID:16385345; IEP PMID:8064230; ISS from MouseDO | disease progression, IEP PMID:20980160 | onset, IAGP PMID:14962110 | treatment, ISO PMID:19995970
- FCGR2A (Fc gamma receptor IIa): IEP PMID:20471070
- LCE3B (late cornified envelope 3B): EXP from CTD PMID:19169253
- PTTG1 (PTTG1 regulator of sister chromatid separation, securin): EXP from CTD PMID:20953187
- ITGB2 (integrin subunit beta 2): ISO PMID:19812597; ISS from MouseDO
- RIGI (RNA sensor RIG-I): EXP from CTD PMID:23143594
- CARM1 (coactivator associated arginine methyltransferase 1): EXP from CTD PMID:23143594
- TLR2 (toll like receptor 2): IEP PMID:23457721
- SOD2 (superoxide dismutase 2): EXP from CTD PMID:7744320; IEP PMID:7744320
- ALB (albumin): IDA PMID:22607558
- CRP (C-reactive protein): EXP from CTD PMID:12559600; IEP PMID:22503884 | treatment, IEP PMID:22754198
- TNFAIP3 (TNF alpha induced protein 3): EXP from CTD PMID:19169254
- HLA-DQA1 (major histocompatibility complex, class II, DQ alpha 1): susceptibility, IAGP PMID:15009387
- ZNF816 (zinc finger protein 816): EXP from CTD PMID:20953187
- EHMT1 (euchromatic histone lysine methyltransferase 1): IAGP from ClinVar PMID:25741868
- CDKN1A (cyclin dependent kinase inhibitor 1A): IEP PMID:7636313
- RBP4 (retinol binding protein 4): IEP PMID:22151390
- TGFA (transforming growth factor alpha): EXP from CTD PMID:7519033
- TP53 (tumor protein p53): EXP from CTD PMID:10384915
- REL (REL proto-oncogene, NF-kB subunit): EXP from CTD PMID:20953190
- CYP2S1 (cytochrome P450 family 2 subfamily S member 1): EXP from CTD PMID:12711469
- IL2 (interleukin 2): disease progression, IEP PMID:2448994
- CCR2 (C-C motif chemokine receptor 2): IEP PMID:15370700
- ADRB2 (adrenoceptor beta 2): IEP PMID:8763426 | susceptibility, IAGP PMID:15265530
- VNN1 (vanin 1): EXP from CTD PMID:19322213
- C2 (complement C2): IAGP PMID:6559061
- GJB2 (gap junction protein beta 2): EXP from CTD PMID:20953187
- TAP2 (transporter 2, ATP binding cassette subfamily B member): susceptibility, IAGP PMID:17581627
- MBL2 (mannose binding lectin 2): susceptibility, IAGP PMID:23113841
- KDR (kinase insert domain receptor): IEP PMID:20071151 | treatment, ISO PMID:23732650
- LPIN2 (lipin 2): IAGP from ClinVar PMID:25741868
- TGFB1 (transforming growth factor beta 1): severity, IEP PMID:15072741
- TNIP1 (TNFAIP3 interacting protein 1): EXP from CTD PMID:19169254
- GSTP1 (glutathione S-transferase pi 1): IEP PMID:21805023
- STAT3 (signal transducer and activator of transcription 3): EXP from CTD PMID:23143594; ISS from MouseDO | treatment, IMP PMID:20811392; ISO PMID:23594598
- TNF (tumor necrosis factor): EXP from CTD PMID:16844318; IMP PMID:16821276 | susceptibility, IAGP PMID:9326391
- HLA-C (major histocompatibility complex, class I, C): EXP from CTD PMID:19169254
- CCR6 (C-C motif chemokine receptor 6): IEP PMID:10843722; ISO PMID:19662682
- REN (renin): EXP from CTD PMID:3540694
- TAP1 (transporter 1, ATP binding cassette subfamily B member): susceptibility, IAGP PMID:11194890
- COMT (catechol-O-methyltransferase): IDA PMID:24001377
- TNFRSF1A (TNF receptor superfamily member 1A): treatment, IEP PMID:15998370
- CARD14 (caspase recruitment domain family member 14): EXP from CTD PMID:23143594
- IL20 (interleukin 20): IAGP PMID:21109726
- ERAP1 (endoplasmic reticulum aminopeptidase 1): EXP from CTD PMID:20953187
- CAV1 (caveolin 1): IEP PMID:12366416
- IFIH1 (interferon induced with helicase C domain 1): EXP from CTD PMID:20953190
- BANK1 (B cell scaffold protein with ankyrin repeats 1): susceptibility, IAGP PMID:21989138
- CADM2 (cell adhesion molecule 2): IAGP PMID:21864505
- AGER (advanced glycosylation end-product specific receptor): IAGP PMID:12029499
- IL25 (interleukin 25): IEP PMID:23657503
- IL23R (interleukin 23 receptor): EXP from CTD PMID:19169254; IAGP PMID:23093364 | susceptibility, IAGP PMID:17587057; IAGP PMID:20978829
- IL6 (interleukin 6): EXP from CTD PMID:16844318
- PSMB9 (proteasome 20S subunit beta 9): IAGP PMID:17581627
- FABP5 (fatty acid binding protein 5): IEP PMID:16283139
- EPAS1 (endothelial PAS domain protein 1): IEP PMID:17495954
- IGF1 (insulin like growth factor 1): IEP PMID:21241374
- CYP1A1 (cytochrome P450 family 1 subfamily A member 1): susceptibility, IAGP PMID:12713578
- LCE3C (late cornified envelope 3C): EXP from CTD PMID:19169253
- CAT (catalase): EXP from CTD PMID:12559600; IEP PMID:12602965 | treatment, IEP PMID:12165738; ISO PMID:24018880
- IRAK1 (interleukin 1 receptor associated kinase 1): IEP PMID:23018031
- NAT2 (N-acetyltransferase 2): susceptibility, IAGP PMID:19334527
- TAGAP (T cell activation RhoGTPase activating protein): EXP from CTD PMID:23143594
- IL36RN (interleukin 36 receptor antagonist): EXP from CTD
- CSF2 (colony stimulating factor 2): EXP from CTD PMID:7744320
- LTA (lymphotoxin alpha): susceptibility, IAGP PMID:12709814
- STAT4 (signal transducer and activator of transcription 4): susceptibility, IAGP PMID:19500629
- ELN (elastin): treatment, IEP PMID:6893335
- MKI67 (marker of proliferation Ki-67): EXP from CTD PMID:10384915; IEP PMID:22499302
- HCAR2 (hydroxycarboxylic acid receptor 2): EXP from CTD PMID:18722346
- IL1B (interleukin 1 beta): EXP from CTD PMID:7744320
- NAMPT (nicotinamide phosphoribosyltransferase): IEP PMID:22151390
- TLR4 (toll like receptor 4): IEP PMID:23457721
- CFH (complement factor H): severity, IEP PMID:2973157
- FLT1 (fms related receptor tyrosine kinase 1): disease progression, IEP PMID:20980160
- VDR (vitamin D receptor): IAGP PMID:17763859; IEA from GAD PMID:15118671 | susceptibility, IAGP PMID:24055231; IAGP PMID:24320988 | treatment, IAGP PMID:15864137; IAGP PMID:20716226
- RUNX3 (RUNX family transcription factor 3): EXP from CTD PMID:23143594
- IL4 (interleukin 4): EXP from CTD PMID:19169254; IEP PMID:15039646 | treatment, ISO PMID:19729876
- ICAM1 (intercellular adhesion molecule 1): severity, IEP PMID:8094011 | treatment, IEP PMID:2015706; IMP PMID:16181457

Genes annotated directly: ISS from MouseDO (4):
- ARPC4 (actin related protein 2/3 complex subunit 4)
- S100A7A (S100 calcium binding protein A7A)
- SPTLC2 (serine palmitoyltransferase long chain base subunit 2)
- TTC7A (tetratricopeptide repeat domain 7A)

Shown not to apply (5):
- AGER : no association, IAGP PMID:12029499
- CFB : no association, IAGP PMID:2609873
- IL13 : no association, IAGP PMID:21349879
- PTPN22 : no association, IAGP PMID:18341666; IAGP PMID:20039785
- VDR : no association, IAGP PMID:21951018; IAGP PMID:24320988

Further genes annotated to more specific terms (17):
- BMP4 (bone morphogenetic protein 4)
- CCL4 (C-C motif chemokine ligand 4)
- CD68 (CD68 molecule)
- CXCL8 (C-X-C motif chemokine ligand 8)
- GSTK1 (glutathione S-transferase kappa 1)
- GSTM1 (glutathione S-transferase mu 1)
- GSTT1 (glutathione S-transferase theta 1)
- HLA-A (major histocompatibility complex, class I, A)
- HLA-E (major histocompatibility complex, class I, E)
- MEFV (MEFV innate immunity regulator, pyrin)
- MME (membrane metalloendopeptidase)
- MMP1 (matrix metallopeptidase 1)
- MMP3 (matrix metallopeptidase 3)
- NOD2 (nucleotide binding oligomerization domain containing 2)
- NR4A2 (nuclear receptor subfamily 4 group A member 2)
- PECAM1 (platelet and endothelial cell adhesion molecule 1)
- RUNX2 (RUNX family transcription factor 2)
